Organism: Canis lupus familiaris
Source: Gene Ontology annotations
Aspect: molecular function
Evidence codes: IBA biological aspect of ancestor; IEA electronic annotation

Genes annotated directly (3):
- NTRK1: enables, IEA; IBA
- NTRK2: enables, IEA
- NTRK3: enables, IEA; IBA

GO term: neurotrophin receptor activity
Combining with a neurotrophin, any of a family of growth factors that prevent apoptosis in neurons and promote nerve growth, and transmitting the signal to initiate a change in cell activity.
Identifier: GO:0005030
Parent terms: is a signaling receptor activity
Child terms with annotated genes: nerve growth factor receptor activity (1); brain-derived neurotrophic factor receptor activity (1)
